# POU2F1 (POU class 2 homeobox 1)

Organism: Homo sapiens
Source: ChEA3 tissue library, muscle
Content: genes co-expressed with the factor in samples of this tissue

Co-expressed genes (300):
ARID2 LCOR ZNF292 ZNF652 BPTF ATAD2B PHIP TET2 SETD2 NIPBL CHD7 BAZ2B RFX3 ALMS1 BRAF KIAA1958 ZBTB37 MED13L MDM4 EMSY ACVR2B ATF7IP AGO3 MBD5 LRIG2
DICER1 HELZ SSBP2 PTBP2 NHLRC2 ARIH1 SCAF11 ARHGAP5 KMT2A NF1 TNRC6B USP34 MPHOSPH9 ANKRD17 NAA25 SNX27 PIAS1 KAT6A GAPVD1 MLLT10 FAM135A ZNF124 LCORL FBXL20 STRBP
UBN2 TET1 BRWD1 GPATCH2L PHC3 ZBTB10 NR2C2 SMAD2 PHF3 MGA INO80D HMBOX1 SYDE2 MKLN1 KMT2E KANSL1 KMT2C ZNF264 RC3H1 ASH1L RALGAPA1 ZNF8 TRIM33 HECTD4 AAK1
LRCH3 ZDBF2 SHPRH NCOR1 ATXN2 ZNF814 HYCC2 RSBN1L CPLANE1 RICTOR USP37 QSER1 SCAI LNPEP EPB41L4A RSF1 MRTFB ZNF644 WDR33 PIAS2 PAPOLG ELF2 MAK MAPKAPK5 RP11-33B1.1
XPNPEP3 BMPR1A TNKS CHD9 MRPL42 RLF SYT2 ZNF431 TUT4 MED13 GARNL3 TTBK2 SP1 RSBN1 HOOK3 ARID1B CEP95 BLTP1 SYNRG MTPAP CENPC ZNF660 ZNF587 GARRE1 NBEA
MYO9A UBR5 ATXN7 RP11-9J18.1 KANSL1L HIPK3 CHD2 PPP6R3 SPECC1 RP11-1023L17.1 ZNF507 GAN ZNF141 CRLF3 ZMYM2 CEP97 GDAP2 ZNF254 DDX6 FREM2 BDP1 BIRC6 LRP6 RBM12B WDFY3
ZC3H14 NCOA2 DYRK1A LRBA MARCHF6 WDR7 SIN3A EPC1 SMAD4 FAM117B DMXL1 MYSM1 PDS5B RP11-453N18.1 ANKRD36 RRP8 ZNF714 PLEKHA3 ZNF606 ZNF776 SENP6 VPS54 BRWD3 ANKRD36B RAPGEF6
ZNF207 ZNF782 BRD10 MALT1 ZNF445 NFAT5 SLC60A2 TAS2R30 LIG3 WNK3 ZNF451 ATP6V0A2 YAF2 ICE2 ZBTB25 ZNF121 USP49 EYA3 NPAT ZNF44 ZNF780B LONP2 KDM3A N4BP2L2 PLEKHM3
VPS13B MTR SCAF8 DOP1A ZNF791 NAIP LATS1 PIK3C3 AKAP5 ZKSCAN8 FZD3 NSD1 PCCA AP3B2 KDM5A FGD6 AKAP9 ZNF154 RNF38 ZFP14 NSD3 FILIP1 EP300 ZNF407 ZNF529
DMD DCAF16 EPB41L5 DUSP16 ZBTB20 GATAD2B ATRX DLG2 DMTF1 CARF UTRN ZNF460 ERCC6L2 DNHD1 DGKH HIPK1 RAPGEF2 NKTR POGZ ZNF483 PBX1 PHLPP1 RFX7 MAP3K2 FMO5
MPV17L RREB1 CCNT1 CCNT2 PPP1R9A DGKE ANKRD12 ZBTB34 PCM1 MGAT4A CNOT1 AC092881.1 DCP2 RP11-15J10.8 PLEKHA1 TIGD1 TCP11L2 PRSS48 MLANA VPS13C POC1B DENND4C KIF21A ZNF548 LIFR
ZNF236 LRRTM3 CEP350 MON2 ZC3H6 RP11-311B14.1 PHACTR4 LINS1 PROX1 MAGI2 CELF1 ZNF808 PSMD10P1 KDM4C RP11-454F8.2 ELMO1 SPG11 HEATR5B NOL9 ZNF233 ARHGEF12 SENP7 RNF169 CACUL1 RP11-274B21.1
